# POU1F1 (POU class 1 homeobox 1)

Organism: Homo sapiens
Source: ChEA3 tissue library, circulatory
Content: genes co-expressed with the factor in samples of this tissue

Co-expressed genes (300):
AC079780.3, RP11-410C4.2, RP11-993B23.1, CTD-2272D18.2, OR9I3P, MTND6P2, CTD-2008O4.1, RP11-424E7.6, ARL2BPP10, MTND6P20, OR4K4P, CRIPTOP1, NF1P1, RP4-591B8.3, GSTA11P, RP11-384D10.1, RP11-556G22.1, OR13D2P, RP11-593F5.1, RP11-277J24.1, RP3-358H7.1, DNAJC19P7, RP11-481A20.4, GPR6, DADB-110M10.7,
OR5H4P, XXBAC-BPG32J3.19, RP11-1267H10.1, NIP7P1, AE000660.21, OR13C1P, RP11-72K17.2, RP1-188K17.2, RP11-588H23.5, OR5BH1P, RP11-1195F20.7, OR10R2, RP11-496I2.8, RP11-19N8.6, TRAV16, CTD-2542C24.9, OR51F1, OR51G2, OR5M10, RP13-75G22.1, OR9G1, RP11-335L23.2, RP11-234P3.2, OR8J3, H2AC3P,
DEFB129, PTMAP6, HMGN1P24, RP11-380N8.6, MGAT4D, SLC16A1P1, OR5M1, RP11-536C10.20, TAS2R39, CABYRP1, OR2A12, RP11-626I20.2, TRIM64FP, RP11-400G3.5, ATP1B1P1, RPS27P26, AC009237.10, OR6K3, BHLHA9, NDUFB10P2, RP11-536C10.17, KRTAP21-4P, KCNK18, CTC-457E21.10, AC108032.1,
AC236040.1, UGT2B25P, RP11-136F16.2, ANKRD18CP, OR1C1, NTAN1P3, SLC6A5, MORF4L1P7, VN1R35P, RESP18, MYL6P4, OR9I1, RP11-293K19.1, RP11-96O20.4, TAS2R38, RS1, DUSP12P1, CTD-2267D19.7, OR4F6, AHCYP5, FATE1, FTLP12, GCSHP4, AC006539.6, AC104698.2,
SLITRK3, GAPDHP49, CCDC172, HMGB1P7, RP6-43L17.2, CH507-42P11.1, AC005351.1, CTD-2320J21.1, LCE3E, NEUROD6, TRIM43B, FSBP, RP11-642D6.1, IGLV3-12, DYNC2H1, RP11-138H8.4, RP4-756H11.4, AC127383.1, TEX55, APOOP4, RP13-177J6.3, CTC-260E6.12, RP5-935K16.2, HERC2P7, RP11-170N16.2,
SEPTIN14P2, KLF17P1, ASAH2B, NTMT2, IL36B, RP11-674I16.1, RP11-707M1.1, SPAM1, RP11-139F4.2, CHAT, RP11-162G10.1, AC114812.5, MRPL48P1, APLF, KIR3DL1, RP11-379I19.2, CTD-2561J22.3, RP11-841C19.1, RPS15AP27, OR4U1P, RGS9, ARHGAP12, NDFIP1P1, RP11-59H1.1, UQCRC2P1,
OR2Z1, MTCO1P29, OR10K2, SERF1AP1, PRR32, RP11-744K17.3, RBMY2JP, RP5-1099C19.2, AC008074.5, AC010525.5, MDH1B, WDR35, RP11-483E23.3, RPS3P2, NYX, FCF1P8, AC005042.2, DPP4, RP11-3B7.7, SPANXN2, RP5-1163L11.2, HMGB4, TRIM17, MME, SLC2A3P4,
OR2C3, PLEKHG6, AC005077.8, OR52S1P, RP6-191P20.3, AC091180.1, RNF225, RP11-179D22.1, IL7, RP11-402P6.12, RP11-541M12.3, RP11-69H7.4, GCG, RP11-109N23.5, SMYD3, TMEM232, NRSN1, PCNPP1, RP11-241F15.5, SOCS6, OR4K2, RP11-467J12.3, RP5-875O13.7, OR5P4P, TSGA10,
RP11-459D20.1, DUTP7, GJB7, RP11-18B3.3, PTGFR, AL109923.1, AC090094.1, CNTNAP3P1, TAAR9, SAR1A, UGGT2, AC004980.8, RPSAP65, NANOGNBP2, YBX1P8, TREML2, RYK, RP11-792A8.3, YPEL4, GOLGA8Q, RP11-109M19.4, AC124312.1, RAB27B, PRICKLE2, SAPCD2P3,
RP11-98J23.2, FSHB, DEFB122, ALDH8A1, SUPT4H1P1, RPS23P5, ENOX1, SCGB2B3P, SEC13P1, DARS1, TRMT11, OR2D3, RP1-28C20.1, RPS24P12, OPN1SW, SNX14, RP11-974F13.1, KRTAP10-7, VPS50, RP11-91P24.3, TBC1D23, AC013267.1, MAN1A1, TRIM2, PAGE2B,
HSD11B1, TRPC1, SCRT2, C10orf53, RP11-85D18.1, PMS2P3, RNF20, PANX1, HPS3, RP5-862P8.3, RP11-367O10.1, FER1L6, PARG, DSE, RP11-210N13.1, CLNS1A, IFT70A, RP4-791K14.2, RPL6P9, AC066615.1, CBX3P2, TRAV1-1, H3P26, RP3-426I6.2, RP11-46A10.6,
UBE2CP1, TUBGCP5, RIMBP3, INTS10, MANBA, ELP2, NAA11, SLC39A6, ERMARD, RP11-40F6.1, KRT16P3, DPRXP1, TOM1L1, RP13-210D15.9, AL022345.11, OR4D10, MAGEA2, GLYATL3, SMG1P6, CCDC196, IFT74, DHX40, SLC9A7, FAP, PHB1P6
